Set: MP_ABNORMAL_LIP_SHAPE
Species: Mus musculus
Database: MSigDB 2026.2.Mm, Mammalian Phenotype Ontology
Description: changes in the characteristic contours of the fleshy margins of the mouth
Exact source: MP:0003771

Members (31):
Alx1, Arl6, Cplane1, Cplane2, Csgalnact1, Dzip1l, Ednrb, Ermp1, Esrp1, Gldc, Gli3, Kif7, Lrp6, Mks1, Myh10, Ndst1, Pgap2, Pibf1, Rad23b, Rpgrip1l, Rpl38, Rspo2, Satb2, Sox11, Tbc1d32,
Tbx10, Tmem107, Wdr19, Wnt5a, Wnt9b, Zeb1
